Organism: Sus scrofa
Source: Gene Ontology annotations
Aspect: biological process
Evidence codes: IEA electronic annotation

Genes annotated directly (1):
- MESP1 (mesoderm posterior bHLH transcription factor 1): involved in, IEA

Further genes annotated to more specific terms (3):
- TBX18 (T-box transcription factor 18)
- ISL1 (ISL LIM homeobox 1)
- SHOX2 (SHOX homeobox 2)

GO term: sinoatrial node cell differentiation
The process in which a relatively unspecialized cell acquires specialized features of a sinoatrial (SA) node cell. SA node cells are pacemaker cells that are found in the sinoatrial node.
Identifier: GO:0060921
Synonyms: SA node cell differentiation; SAN cell differentiation
Parent terms: is a cardiac pacemaker cell differentiation; part of sinoatrial node development
Child terms with annotated genes: sinoatrial node cell fate commitment (1); sinoatrial node cell development (3)
